ZNF473 (zinc finger protein 473)
Homo sapiens, ChEA3 tissue library, lung

Content: genes co-expressed with the factor in samples of this tissue

Co-expressed genes (300):
CCDC74B, CFAP119, LRRC46, ODAD1, MAPK15, CCDC17, GAS2L2, CFAP73, C11orf16, LRRC71, CFAP157, CCDC78, DNAI1, USP43, SPAG8, CFAP65, DNAAF1, CFAP52, TEKT2, CIMIP2B, VWA3A, CR392000.1, LRRC23, MARCHF10, CFAP57,
CCDC74A, DNAI2, RAB36, ODAD3, CFAP70, SPEF1, ODAD4, RSPH10B, CFAP276, CFAP43, TSPAN19, DRC3, ZBBX, FOXJ1, CFAP53, ARHGAP39, CDHR3, MS4A8, CFAP90, DCDC2B, CCDC33, CFAP91, RSPH1, GPR162, DLEC1,
TSNAXIP1, NSUN7, RIBC1, FABP6, LRRC10B, DNAAF3, C6orf118, CAPS, DRC1, FANK1, HSPD1P21, C7orf57, SAXO2, ARMC2, NEK11, CIBAR2, RP11-467J12.4, CFAP77, IFT27, BEST4, PLEKHG7, WDR38, DRC5, SPAG17, STOX1,
CFAP100, CFAP126, STOML3, CIMIP1, IFT56, ERICH3, PLEKHS1, TEKT1, AK8, LDLRAD1, C1QTNF8, TTC21A, CDHR4, CD164L2, SCGB1A1, DCST2, CIMAP3, ODAD2, TTLL9, TMEM231, DRC10, CFAP144, CCDC40, CFAP263, DNAI7,
PPOX, WFDC6, SPAG6, C21orf58, MDH1B, PRR29, PIERCE1, CROCC2, CFAP46, ENKD1, TEKT4, SERPINI2, STK36, MORN5, CFAP44, ALOX15, EPPIN-WFDC6, SPATS1, DYNLRB2, CHST9, CAPSL, MAP3K19, CCDC191, PIH1D2, CFAP58,
VWA3B, SPATA18, MNS1, RSPH4A, DZIP1L, CFAP45, CCDC146, B9D1, MOK, UBXN10, NEK10, APOBEC4, FRMPD2, CNGA4, CLXN, CCNO, CFAP210, DYNLT5, SNTN, CCDC181, FAM216B, LRRIQ1, RABL2A, TMEM232, MAPRE3,
PCSK4, NME5, RFX3, SAXO4, TSPAN1, PACRG, SPMIP6, OSCP1, DNAH10, C22orf15, TMEM190, CRACDL, PRR18, CCDC138, TP73, FAM8A4P, CFAP61, DNALI1, PPP1R16A, KIF24, C10orf95, MORN2, ZMYND10, CIMAP1B, DNAJA4,
DYDC2, LRGUK, GFM2, ANKRD66, KCNH3, CATSPERD, NHLRC4, DNAH6, DNAH12, SLC22A4, MAP6, ECT2L, CFAP206, DRC9, TPPP3, KIF19, CCDC187, AKAP14, DNAJB13, MAT1A, DNAH3, WDR90, MSH2, CYP2J2, CFAP298,
TWNK, ERICH5, HOATZ, IFT172, OMG, CROCC, DTL, SSBP4, DNAI3, C1orf87, TTLL6, AGBL2, FHAD1, CFAP47, IFT54, WDR54, RUVBL2, ZFHX2, RUVBL1, TUBB4B, DNAH9, TIGD4, PARP2, GIPR, CFAP99,
P4HTM, USP2, IFT46, CDCA5, DRC2, TTC12, TUBA4B, DNAH2, TSGA10, KNDC1, WDR49, MCIDAS, CCDC24, GSTA2, TEX26, LRRC18, E2F8, WDR35, HROB, HYDIN, TTI1, FEN1, CCDC39, FBXO5, BTG4,
AK7, ADGB, ROPN1L, COQ8B, RP11-409C19.2, SYNGAP1, STIP1, MORN1, NWD1, SLC44A4, RP11-723O4.6, RIBC2, CALML4, USP21, ANKRD54, BPIFB1, CYP2A13, FANCG, WRAP53, CEP126, RFC3, ZNF474, RP1, TTC29, TOMM34,
RAD54B, MED25, CETN2, PSMD14, IQCK, ARMH1, IFT74, MATCAP2, AHSA1, SPAG16, ATP12A, SPAG1, PZP, NUDCD1, TTLL10, LRRC56, ECRG4, ANKK1, CCDC81, TICRR, WDR3, DYNC2I2, HSF2, NME9, GART
